# CAROTENOID

Organism: Homo sapiens
Source: DGIdb

Targets (4):
- GCLM (glutamate-cysteine ligase modifier subunit): NCI
- GSTM1 (glutathione S-transferase mu 1): NCI
- NFE2L2 (NFE2 like bZIP transcription factor 2): NCI
- TP53 (tumor protein p53): NCI
